GO term: nuclear receptor-mediated corticosteroid signaling pathway
Species: Canis lupus familiaris
Database: Gene Ontology annotations
Description: A nuclear receptor-mediated signaling pathway initiated by a corticosteroid binding to an intracellular receptor of the nuclear receptor protein family, and ending with regulation of a downstream cellular process, e.g. transcription.
Identifier: GO:0031958
Synonyms: intracellular corticosteroid receptor signaling pathway
Parent terms: is a nuclear receptor-mediated steroid hormone signaling pathway
Child terms with annotated genes: nuclear receptor-mediated glucocorticoid signaling pathway (2)
Aspect: biological process
Evidence codes: IEA electronic annotation

Genes annotated directly (1):
- NR3C1 (nuclear receptor subfamily 3 group C member 1): involved in, IEA

Further genes annotated to more specific terms (1):
- NEDD4 (NEDD4 E3 ubiquitin protein ligase)
